# intermediate stratum of r7BI

Organism: Mus musculus
Source: Enrichr library Allen Brain Atlas
Set type: genes expressed above or below the brain average in a brain structure
Resource: http://www.brain-map.org/

Up-regulated or higher (301):
Abhd10, Acaca, Actr5, Agr2, Aicda, Aif1, Aldh1a3, Alx1, Ampd3, Ano2, Apbb3, Apoa1, Armcx5, Atp1b4, Aurkb, Awat1, Axin1, Bcar1, Bean1, Bend3, Bhmt2, Bicc1, Birc3, Bivm, Bpifa3,
C10ORF2, C16ORF78, C1galt1c1, C1ORF68, C2ORF42, C4ORF19, C4ORF51, C9ORF64, Cabp4, Cabyr, Casp8ap2, Ccdc110, Ccdc34, Ccdc8, Ccne2, Cd80, Cda, Cdkn2b, Cetn2, Chrnb3, Ckap2l, Clrn3, Cndp1, Colec11, Cpxm1,
Crbn, Cyp7a1, Dcdc5, Dck, Ddb2, Ddr1, Ddx11, Dennd2c, Depdc7, Derl3, Dio1, Dis3l, Dmrta1, Dnajc5b, Dnase1, Dpep3, Dpysl4, Dsc2, Egf, Eif4ebp3, Eif5, Elf4, Emd, Emilin3, Engase,
ERVFRD-1, Etv3, Fam170a, Fam170b, Fam174a, Fbxo17, Fgfbp3, Fggy, Foxf1, Frg1, Fshb, Fut4, Gab1, Gabrr1, Galnt1, Galntl5, Gba1, Gbp2, Gbx2, Gemin5, Ggct, Gimap8, Gpr139, Gpr45, Gramd2b,
Greb1l, Gsx2, Gtf3a, H3c8, Hilpda, Hmgb4, Hmx1, Hmx3, Hoga1, Hoxd10, Hpx, Hspa12b, Ifngr1, Ift54, Ift74, Iho1, Il10ra, Il12rb1, Ints11, Iqch, Irak1bp1, Irak3, Irgm1, Jkamp, Kat5,
Katna1, Kcnmb2, Kcnrg, Kcp, KIAA0391, KIAA1324L, Kiss1, Klf6, Klhl15, Klhl25, Klhl8, Krt35, Lcn9, Leprot, Lin9, Lman1l, LOC100505478, Lrp2, Lrr1, Lrrc8a, Lrriq4, Ly6g6d, Mad1l1, Map4k5, Mast4,
Mavs, Mc3r, Mcm3, Mcm9, Med18, Mindy1, Mospd3, Msgn1, Mtor, Ndst2, Ndufaf1, Ndufaf2, Nek3, Nmrk1, Nodal, Npvf, Nr1h3, Nr2c1, Ocm, Olig3, Onecut2, Or10v1, Or13a1, Or2c1, Or2t6,
Os9, Papss2, Paqr8, Parvb, Patl2, Pcnx3, Pde8a, Pfkfb1, Phkg1, Phldb2, Phox2a, Pkd2l1, Plac8, Plekhm1, Pop7, Popdc2, Ppp1r27, Ppy, Prodh2, Prpf3, Prpsap1, Prr9, Prrg4, Prss35, Psma8,
Ptcra, Ptprm, Ptprt, Pus3, Qprt, Rasgrp3, Rbbp5, Rbm19, Rbm4b, Rcl1, Rhag, Rnf222, Rras, Rtl3, Rtl5, Samd15, Saxo1, Scn10a, Scn7a, Sema3c, Sema4f, Serac1, Sgpp1, She, SIGLEC8,
Slc1a7, Slc23a3, Slc24a4, Slc27a2, Slc35b3, Slc35f2, Slc39a9, Sncg, Spaca7, Spint4, Spn, Spon2, Spryd4, Srp68, St8sia4, Stx17, Syce2, Sycp3, Taar5, Tada2b, Taok2, Tas2r138, TAS2R4, Tbata, Tbx15,
Tbx21, Tead4, Tex28, Tfpi, Thada, Thumpd2, Tie1, Tjp3, Tmc1, Tmc4, Tmem169, Tmem192, Tmem54, Tnni3k, Tnnt2, Tph2, Traf3, Traf7, Trpv1, Tshb, Ttc34, Tyr, Ube2w, Ucp3, Umodl1,
Usp40, Usp50, UTP14C, VN1R4, Vrtn, Wbp2nl, Wdr81, Wnt2b, Wnt4, Xpnpep2, Yes1, Yju2b, Zbtb42, Zcchc17, Zdhhc21, Zfp112, Zfp3, Zfp341, Zfp503, Zfp654, Zfp786, Zfx, ZNF208, ZNF597, ZNF665,
Znrd2

Down-regulated or lower (300):
Abca9 Abhd13 Acss1 Agbl5 Agpat1 Agrp Agxt AKR1C4 Aldh3a2 Alk Mak Amotl2 Ankrd45 Ano1 Ap4e1 Apold1 Areg Armc1 Arx Aspn Asrgl1 Atp6v1e2 B3gat2 Bcar3 Bcl9
Bhmt Bicdl2 Btg2 C10ORF54 C11ORF30 C11ORF68 C16ORF91 C1ORF111 C1ORF54 C1qa C1qc C2ORF70 C7ORF25 C8g C9ORF152 Cabp5 Capg Cbfa2t3 Ccdc57 Ccdc7a Ccl24 Ccnl2 Cdc42se1 Cdx1 Celf2
Chrna10 Chrnd Chrng Cilk1 Clpb Cnfn Col18a1 Commd7 Copb1 Cpt1b Cryz Csf1r Cstf3 Ctps2 Ctu1 Ctxn1 Dcaf12 Dclk1 Dclre1a Dctn5 Ddx39b Dek Depdc1a Dlk2 Dnaaf4
Dnai4 Dok2 Dsc3 Dtx4 Dusp29 Ednrb Eef2kmt Elf1 Ell Emilin1 Eng Epyc Etv4 Exosc10 Eya3 FAHD2B Fam133b Fam161b Fam20a Fam20b Fam32a Fam81a Fbxl8 Fbxo4 Fgf3
Fgfbp1 Fmod Frat2 FUT10 Gata5 Gdpd2 Gimap6 Gjd3 Gnb4 Gpbp1 Hacl1 Hey2 Hmg20a Htra4 Hvcn1 Icos Ifit1 Ifit1bl2 Ifrd1 Igfals Il31ra Inpp1 Jph2 Kcnf1 Kcnh5
Kcnip3 Kcnj4 Kcnk16 Kcnk18 Kdm3a Kif11 Kif2b Klf5 Krt20 Krtcap3 Lcn2 Lenep LOC100505767 Lonrf3 Loxl1 Lpp Lrrc40 Lsm11 Ltbp1 Ltbp4 Lyrm2 Mad2l2 Map3k15 Med25 Med6
Megf10 Metap2 Mettl25b Mfng Mmrn1 Mpp3 Mprip Mpv17l2 Mrps17 Msr1 Mtfr1 Muc15 Myo3a Myt1l Naa35 Nck1 Nckap1l Nedd4l Ngef Nhlh2 Nme6 Noto Npepps Nr2f2 Nt5e
Ntn1 Nup107 Nup50 Nup88 Nusap1 Olfml3 Opn4 Or10s1 OR11L1 OR13C8 Pcdhga10 Pcdhgb5 Pck1 Pde6a Pdx1 Pdzd4 Pgls Pik3r6 Pirb Pla2g2f Plagl1 Plec Pogk Pole Pou1f1
Prom2 Prr11 Prr3 Ptk2 Ptprz1 Qrfpr Rab17 Rbp3 Rcn3 Rfwd3 Rfx4 Rnase13 Rnase4 Rnf5 Rnf8 Rnft1 Rpl37 Rrs1 Rtbdn S100a8 SAA2-SAA4 Sec22a Sec61a1 Sesn2 Sh3rf2
Siglecl1 Sike1 Sirt6 Six6 Slc17a7 Slc17a9 Slc28a1 Slc3a1 Slc46a3 Slc52a2 Slc7a11 Snx18 Sox14 Sqor St14 St6gal1 St8sia2 Stx3 Sugp2 Svbp Sys1 Syt6 Tacc3 TAS2R13 Tbc1d10a
Tcea1 Tecpr1 Tent5b Tinagl1 Tjp2 Tmc8 Tmem174 Tmem232 Tmem245 Tnpo1 Tram1l1 Trappc9 Trem2 Trim40 Trpa1 Trps1 Tspan15 Ttc13 Ttc23l Ttyh1 Twf1 Uaca Ube2i Ubox5 Uggt2
Unc45a Usp26 Usp51 Utp23 Vamp7 Vegfa Vmac Vps45 Wasf2 Wdr83 Whr1 Wipi1 Wnt10a Wwtr1 Zc3h10 Zfp14 Zfp426 Zfp629 Zmat1 ZNF184 ZNF416 ZNF648 ZNF7 ZNF705A ZNF777
